Organism: Homo sapiens
Source: Harmonizome dataset HMDB Metabolites of Enzymes
Set type: metabolite
Association: protein-metabolite associations by manual literature curation
Measurement: association by literature curation

Genes (34):
LIPE, CES1, APOC3, MOGAT1, P4HB, LIPA, LIPF, LIPG, PNPLA4, APOA4, PLB1, SLC27A1, MTTP, CPT1A, MGLL, PNLIP, MOGAT3, DGAT2, APOB, LPL, CETP, CPT1B, APOA1, CD36, LIPC,
PNPLA3, CPT2, DGAT1, PNLIPRP2, PNLIPRP1, APOE, MOGAT2, APOA5, CEL

Gene list: TG(20:3n6/20:3n6/22:2(13Z,16Z))
Link: http://www.hmdb.ca/metabolites/HMDB53871
